GO term: alpha-1,3-mannosyltransferase activity
Species: Rattus norvegicus
Database: Gene Ontology annotations
Description: Catalysis of the transfer of a mannose residue to an oligosaccharide, forming an alpha-(1->3) linkage.
Identifier: GO:0000033
Parent terms: is a mannosyltransferase activity
Child terms with annotated genes: GDP-Man:Man(1)GlcNAc(2)-PP-Dol alpha-1,3-mannosyltransferase activity (1); dol-P-Man:Man(5)GlcNAc(2)-PP-Dol alpha-1,3-mannosyltransferase activity (1)
Aspect: molecular function
Evidence codes: IBA biological aspect of ancestor; IEA electronic annotation; ISO sequence orthology

Genes annotated directly (1):
- Alg2 (ALG2, alpha-1,3/1,6-mannosyltransferase): enables, IBA; IEA; ISO

Further genes annotated to more specific terms (1):
Alg3
